Compound: MEGESTROL ACETATE
Species: Homo sapiens
Database: DSigDB
Evidence: approved drug, ChEMBL activity

Targets (2):
- NFE2L2 (NFE2 like bZIP transcription factor 2): Potency 730.8 nM
- NPSR1 (neuropeptide S receptor 1): Potency 3981.1 nM
